GO term: sphingolipid activator protein activity
Species: Rattus norvegicus
Database: Gene Ontology annotations
Description: Any of a group of peptide cofactors of enzymes for the lysosomal degradation of sphingolipids. They stimulate various enzymes, including glucosylceramidase, galactosylceramidase, cerebroside-sulfatase, alpha-galactosidase, beta-galactosidase, and sphingomyelin phosphodiesterase.
Identifier: GO:0030290
Parent terms: is a enzyme activator activity
Aspect: molecular function
Evidence codes: ISO sequence orthology

Genes annotated directly (1):
- Psap (prosaposin): enables, ISO
